Set: PHKG1
Species: Homo sapiens
Database: Harmonizome dataset KEA Substrates of Kinases
Description: phosphorylase kinase, gamma 1 (muscle). This gene is a member of the Ser/Thr protein kinase family and encodes a protein with one protein kinase domain and two calmodulin-binding domains. This protein is the catalytic member of a 16 subunit protein kinase complex which contains equimolar ratios of 4 subunit types. The complex is a crucial glycogenolytic regulatory enzyme. This gene has two pseudogenes at chromosome 7q11.21 and one at chromosome 11p11.12. Multiple transcript variants encoding different isoforms have been found for this gene. [provided by RefSeq, May 2012] (NCBI Entrez Gene Database, 5260)
Link: http://www.ncbi.nlm.nih.gov/gene/5260
Set type: kinase
Association: substrate-kinase associations from low-throughput or high-throughput phosphoproteomics data
Measurement: association by data aggregation

Genes (6):
PHKG2, PHKG1, MAPT, PYGM, PHKA1, PYGB
